SMURF2 (SMAD specific E3 ubiquitin protein ligase 2)
Homo sapiens, TFLink, small- and large-scale evidence

Targets (1):
- KLF5 (KLF transcription factor 5)
